Organism: Homo sapiens
Source: TargetScan Human 7.2
Method: predicted from conserved seed matches in 3' UTRs; 8mer sites are usually the strongest, then 7mer-m8 and 7mer-A1

Predicted targets whose best site is 7mer-a1 (54):
UBE2T CELF3 FGF7 IMPG1 PANK1 ACO1 MAP7 ENSG00000273217 EPN2 RAPGEF2 RUNX1 IPO7 SVIP PCLAF RAPGEF6 SNX24 FOS MMP24 KPNA1 MPRIP ABHD15 HOOK1 NFAT5 QKI GAB1
TBC1D15 AGFG1 GPBP1 TMED9 PHF21A HNRNPDL WDR7 AHSA2P PFKM QTMAN ITGB3BP WIPF2 FIGN RASL10B ERBB4 SOX11 TNPO1 KIF5C ARHGEF12 IRS4 BRD4 SLITRK4 CNOT4 SYTL3 APP
DNAH10OS STRBP RBM7 FAM204A

Predicted targets whose best site is 7mer-m8 (74):
- KMO (kynurenine 3-monooxygenase)
- TMEM26 (transmembrane protein 26)
- GRAP2 (GRB2 related adaptor protein 2)
- PTGR3 (prostaglandin reductase 3)
- GRWD1 (glutamate rich WD repeat containing 1)
- SPATS2 (spermatogenesis associated serine rich 2)
- CDK19 (cyclin dependent kinase 19)
- UQCC1 (ubiquinol-cytochrome c reductase complex assembly factor 1)
- KLHL42 (kelch like family member 42)
- NUP153 (nucleoporin 153)
- PRR3 (proline rich 3)
- SOCS2 (suppressor of cytokine signaling 2)
- SPPL2A (signal peptide peptidase like 2A)
- PTPRE (protein tyrosine phosphatase receptor type E)
- HIF3A (hypoxia inducible factor 3 subunit alpha)
- UBXN7 (UBX domain protein 7)
- SMC2 (structural maintenance of chromosomes 2)
- GSTCD (glutathione S-transferase C-terminal domain containing)
- SSBP3 (single stranded DNA binding protein 3)
- TAF1 (TATA-box binding protein associated factor 1)
- GADD45G (growth arrest and DNA damage inducible gamma)
- SNX11 (sorting nexin 11)
- NEUROD1 (neuronal differentiation 1)
- ALG6 (ALG6 alpha-1,3-glucosyltransferase)
- TRPS1 (transcriptional repressor GATA binding 1)
- ANGEL1 (angel homolog 1)
- SIKE1 (suppressor of IKBKE 1)
- SUSD1 (sushi domain containing 1)
- LDHA (lactate dehydrogenase A)
- CIRBP (cold inducible RNA binding protein)
- EBPL (EBP like)
- SP7 (Sp7 transcription factor)
- C1orf52 (chromosome 1 open reading frame 52)
- SPRED3 (sprouty related EVH1 domain containing 3)
- GDNF (glial cell derived neurotrophic factor)
- RUNDC1 (RUN domain containing 1)
- NPAT (nuclear protein, coactivator of histone transcription)
- VEGFA (vascular endothelial growth factor A)
- RAB8A (RAB8A, member RAS oncogene family)
- FRAT1 (FRAT regulator of Wnt signaling pathway 1)
- HNRNPA1 (heterogeneous nuclear ribonucleoprotein A1)
- SMC1A (structural maintenance of chromosomes 1A)
- PAN3 (poly(A) specific ribonuclease subunit PAN3)
- MOSPD1 (motile sperm domain containing 1)
- RBM3 (RNA binding motif protein 3)
- ZFHX3 (zinc finger homeobox 3)
- AC129492.6
- PRKAG1 (protein kinase AMP-activated non-catalytic subunit gamma 1)
- MAN2A1 (mannosidase alpha class 2A member 1)
- KCNH6 (potassium voltage-gated channel subfamily H member 6)
- NNAT (neuronatin)
- LIN28A (lin-28 RNA binding posttranscriptional regulator A)
- AP2B1 (adaptor related protein complex 2 subunit beta 1)
- DUSP1 (dual specificity phosphatase 1)
- SYT2 (synaptotagmin 2)
- STAU2 (staufen double-stranded RNA binding protein 2)
- BCL2 (BCL2 apoptosis regulator)
- TWNK (twinkle mtDNA helicase)
- RORB (RAR related orphan receptor B)
- EIF4B (eukaryotic translation initiation factor 4B)
- HIPK2 (homeodomain interacting protein kinase 2)
- DNAJB1 (DnaJ heat shock protein family (Hsp40) member B1)
- FECH (ferrochelatase)
- CDV3 (CDV3 homolog)
- LLPH (LLP homolog, long-term synaptic facilitation factor)
- SORCS1 (sortilin related VPS10 domain containing receptor 1)
- UGGT1 (UDP-glucose glycoprotein glucosyltransferase 1)
- TYW5 (tRNA-yW synthesizing protein 5)
- EPAS1 (endothelial PAS domain protein 1)
- UBE2R2 (ubiquitin conjugating enzyme E2 R2)
- ARID2 (AT-rich interaction domain 2)
- ANXA5 (annexin A5)
- CHD2 (chromodomain helicase DNA binding protein 2)
- FAT3 (FAT atypical cadherin 3)

Predicted targets whose best site is 8mer (114):
- CALCRL (calcitonin receptor like receptor)
- KCNB1 (potassium voltage-gated channel subfamily B member 1)
- ZBTB8B (zinc finger and BTB domain containing 8B)
- TMEM260 (transmembrane protein 260)
- PCDH17 (protocadherin 17)
- TENT4B (terminal nucleotidyltransferase 4B)
- ACVR1B (activin A receptor type 1B)
- CLEC3A (C-type lectin domain family 3 member A)
- ODF2L (outer dense fiber of sperm tails 2 like)
- TBCK (TBC1 domain containing kinase)
- ELAVL2 (ELAV like RNA binding protein 2)
- EPM2A (EPM2A glucan phosphatase, laforin)
- HTR2C (5-hydroxytryptamine receptor 2C)
- GLDN (gliomedin)
- ROBO3 (roundabout guidance receptor 3)
- PPIL6 (peptidylprolyl isomerase like 6)
- RSF1 (remodeling and spacing factor 1)
- IRF1 (interferon regulatory factor 1)
- KLHDC10 (kelch domain containing 10)
- DNAL1 (dynein axonemal light chain 1)
- RBFOX2 (RNA binding fox-1 homolog 2)
- NCKAP1 (NCK associated protein 1)
- PPP1R10 (protein phosphatase 1 regulatory subunit 10)
- COA5 (cytochrome c oxidase assembly factor 5)
- NOL4L (nucleolar protein 4 like)
- DDI2 (DDI proteasomal shuttling factor 2)
- NCOA2 (nuclear receptor coactivator 2)
- CCND2 (cyclin D2)
- DELE1 (DAP3 binding cell death enhancer 1)
- RBMS1 (RNA binding motif single stranded interacting protein 1)
- TMEM182 (transmembrane protein 182)
- NUP42 (nucleoporin 42)
- PATZ1 (POZ/BTB and AT hook containing zinc finger 1)
- STRN3 (striatin 3)
- ZBTB10 (zinc finger and BTB domain containing 10)
- ERMP1 (endoplasmic reticulum metallopeptidase 1)
- ANKRD11 (ankyrin repeat domain 11)
- MAL2 (mal, T cell differentiation protein 2)
- GLIS3 (GLIS family zinc finger 3)
- DGAT2L6 (diacylglycerol O-acyltransferase 2 like 6)
- ST8SIA4 (ST8 alpha-N-acetyl-neuraminide alpha-2,8-sialyltransferase 4)
- ELMOD2 (ELMO domain containing 2)
- FYTTD1 (forty-two-three domain containing 1)
- TUBA1A (tubulin alpha 1a)
- ANKRD13C (ankyrin repeat domain 13C)
- AP001267.2
- GSTK1 (glutathione S-transferase kappa 1)
- CASP2 (caspase 2)
- PAWR (pro-apoptotic WT1 regulator)
- HDAC9 (histone deacetylase 9)
- BRCC3 (BRCA1/BRCA2-containing complex subunit 3)
- VPS52 (VPS52 subunit of GARP complex)
- SHMT2 (serine hydroxymethyltransferase 2)
- TBC1D22B (TBC1 domain family member 22B)
- HHLA2 (HHLA2 member of B7 family)
- PRDX3 (peroxiredoxin 3)
- RPL36A-HNRNPH2 (RPL36A-HNRNPH2 readthrough)
- PLD5 (phospholipase D family member 5)
- HS6ST3 (heparan sulfate 6-O-sulfotransferase 3)
- CSRNP2 (cysteine and serine rich nuclear protein 2)
- BLOC1S6 (biogenesis of lysosomal organelles complex 1 subunit 6)
- CDH19 (cadherin 19)
- KCTD16 (potassium channel tetramerization domain containing 16)
- GMNC (geminin coiled-coil domain containing)
- CNIH1 (cornichon family member 1)
- RMND5A (required for meiotic nuclear division 5 homolog A)
- TRIM44 (TRIM family member 44)
- SLA (Src like adaptor)
- GPR20 (G protein-coupled receptor 20)
- ARMH3 (armadillo like helical domain containing 3)
- KPNB1 (karyopherin subunit beta 1)
- MGA (MAX dimerization protein MGA)
- AP5M1 (adaptor related protein complex 5 subunit mu 1)
- ADSS2 (adenylosuccinate synthase 2)
- KIRREL3 (kirre like nephrin family adhesion molecule 3)
- PAX6 (paired box 6)
- SLC4A4 (solute carrier family 4 member 4)
- SAMD4B (sterile alpha motif domain containing 4B)
- DSEL (dermatan sulfate epimerase like)
- CNTD1 (cyclin N-terminal domain containing 1)
- SLC22A5 (solute carrier family 22 member 5)
- OTX2 (orthodenticle homeobox 2)
- MLANA (melan-A)
- PRORP (protein only RNase P catalytic subunit)
- PPP1R9A (protein phosphatase 1 regulatory subunit 9A)
- ALG11 (ALG11 alpha-1,2-mannosyltransferase)
- VPS35 (VPS35 retromer complex component)
- PIAS1 (protein inhibitor of activated STAT 1)
- ATP2B3 (ATPase plasma membrane Ca2+ transporting 3)
- PPFIA2 (PPFI scaffold protein A2)
- SLC35A3 (solute carrier family 35 member A3)
- DTX4 (deltex E3 ubiquitin ligase 4)
- MED17 (mediator complex subunit 17)
- STK17A (serine/threonine kinase 17a)
- PCNX1 (pecanex 1)
- MCTP2 (multiple C2 and transmembrane domain containing 2)
- DHX36 (DEAH-box helicase 36)
- MSL2 (MSL complex subunit 2)
- SLC1A2 (solute carrier family 1 member 2)
- TRIM27 (tripartite motif containing 27)
- PERP (p53 apoptosis effector related to PMP22)
- SEPSECS (Sep (O-phosphoserine) tRNA:Sec (selenocysteine) tRNA synthase)
- FRYL (FRY like transcription coactivator)
- CORO1C (coronin 1C)
- XXYLT1 (xyloside xylosyltransferase 1)
- FXYD5 (FXYD domain containing ion transport regulator 5)
- RBBP9 (RB binding protein 9, serine hydrolase)
- TAOK3 (TAO kinase 3)
- DYNC1LI2 (dynein cytoplasmic 1 light intermediate chain 2)
- ZNF507 (zinc finger protein 507)
- AGO1 (argonaute RISC component 1)
- FXYD4 (FXYD domain containing ion transport regulator 4)
- SEC63 (SEC63 protein translocation regulator)
- NXPH1 (neurexophilin 1)

microRNA family: miR-383-5p.1
